Organism: Homo sapiens
Source: Harmonizome dataset TargetScan Predicted Nonconserved microRNA Targets
Set type: microRNA
Association: target gene-microRNA associations predicted using nonconserved miRNA seed sequences
Measurement: association by computational motif search

Genes (1033):
FCER1A, PCNT, MNDA, RGS1, SLC4A7, LRP8, THAP1, MS4A8, BUB1, SNAPC1, CLEC4C, POLR3K, REST, TRAPPC13, CSNK1A1, OR9Q1, PLEKHS1, SMYD2, TMEM182, WDR70, ACKR4, DCAF8L1, CD86, GLMN, SGIP1,
ICAM5, RDH10, RHOH, KRTAP4-8, MASTL, MCMBP, TSNAX, PRAMEF2, PGBD2, MMP28, LGR4, PLK4, RPS6KA6, RDH11, GUCY2C, KRTAP4-11, SNAP29, CCT5, SIGLEC8, LRCH2, CEP290, KLRD1, HGF, LACC1, NEK11,
TRIM36, SERPINA10, E2F7, CPXCR1, FGD6, ZNF14, SULT4A1, TENT4B, WDR33, AMBN, INO80C, FPGT, ICE2, BCO2, GBP7, CFH, TDG, SELENOF, SLC18A1, LOC400736, ADSS2, SLC25A31, NHSL3, PRR32, TRIM6-TRIM34,
EIF1B, KIAA0753, VWA8, P2RY12, FJX1, PRAMEF14, MCF2, RELCH, PEAK1, IL1RAP, FAM120B, AK9, SNRNP40, CLCA4, EIF3E, AMDHD1, KCTD3, ACAD9, KRTAP13-2, DZIP3, SDAD1, NWD2, ATG4C, PRAMEF1, RAPH1,
HYCC2, CYTL1, CAT, GABRA1, CDC45, VXN, IFI44L, HYAL4, EYS, ARPC1B, TMEM25, VTA1, CUL4A, TMPRSS11F, FRG2, PAPLN, CFHR1, CMKLR2, CRY1, C1orf210, PEX7, PCDHB14, VMA21, OLA1, MMGT1,
SF3A1, C6orf118, CSN2, SOCS4, CC2D2B, SH3BP2, HIKESHI, XKR3, TRIM34, FRG2C, KRTAP1-1, PCNP, PITPNC1, IFT70A, GRIA4, KBTBD8, AICDA, CFAP61, ABCB5, GDAP2, SSB, MRPL14, PCDH15, APBB1IP, HSD17B6,
ERCC4, CLEC4E, CD59, SCN11A, CAMTA1, SLC52A3, WFDC5, ACO1, VPS29, UBE3B, NAA25, CTAGE1, EFCAB7, PSMD5, NSL1, MANSC1, APOB, FBXO30, NEK2, TAF2, SMNDC1, STMND1, ABCA10, FGF14, REEP3,
MSH4, FAM114A2, RP2, RARRES1, POGLUT3, SNX19, MMRN1, CYP4B1, MUM1, OSMR, BIVM, HFM1, ZNF260, LDHC, TCEAL7, VSX1, NMNAT1, ABI3BP, TASOR2, MCOLN1, CPB1, CD69, PTGER3, LINC02877, C12orf75,
UTP15, DYNC1H1, PDLIM5, SEC23A, GAN, UGT1A8, UGT1A9, UGT1A4, UGT1A5, UGT1A6, UGT1A7, UGT1A1, UGT1A3, MAGEA5P, C18ORF21, CFHR2, TNFSF13B, MAGEB2, GOLGA6L9, MTMR7, PRR16, TMEM41B, SLC12A1, C2orf69, XRN1,
LOC100533997, PPP2CB, FAM133B, RNF180, LAMTOR5, PDCD6IP, ATG5, UGT1A10, ZMYM1, TBC1D32, RSBN1L, ZNF227, OPRM1, CHMP3, PPP3CA, EPB41L5, RAPGEF6, MYLK4, RTL9, SCUBE2, THEMIS2, PDZRN4, VWA3B, RPS20, ADAMDEC1,
DCLK3, PHLDA1, APP, EREG, PRKACB, ENDOV, COIL, DACT1, NIPSNAP2, GNG4, ACTR10, LCP2, ABCD3, NFXL1, NSG1, TTF2, KCTD8, NUP62CL, KRTAP9-3, WFDC13, NPR3, FNBP1L, UPP2, KDM5D, KDM5A,
TMC1, AGFG1, GPR183, B3GALT2, OTUD6B, KCNMB2, TLX1, RNF103-CHMP3, TCP1, SLC16A7, RUNDC3B, LSM1, IL22RA2, LCLAT1, NIPSNAP3B, ABCC5, IFNA2, SNRPF, ZNF431, TFPI, CRLF3, BICD1, LDHAL6B, EEF2K, ING1,
GAREM1, REP15, COMMD2, SF3B1, PDS5A, GOLGA6L10, GPR34, CCDC170, GOLGA8A, GOLGA8B, ASTN2, CEP43, MTRNR2L7, SPEF2, MAML2, PTPN20, SIRPA, DSP, PKIB, PKHD1L1, SEH1L, PLSCR5, MORC1, CLEC7A, TBK1,
CGGBP1, ZC3H8, RNF141, PF4V1, JAM2, MMADHC, CENATAC, DDX54, CENPK, SENP7, DNHD1, MPP3, MPP1, INSIG1, LCOR, BRINP3, RBM4, AKR1C1, STMP1, LRPPRC, ARMC1, SCAPER, EBAG9, CCNB3, SYDE2,
MAGEA8, CABP4, CUTC, CCDC88A, BNIP3, CD96, ZNF436, IFIT1, GHSR, GUCY1A1, SEMA3D, NYNRIN, ZMPSTE24, PPM1A, LOC100507462, HNRNPLL, ARMC2, ASB5, FSAF1, CWC22, JADE3, LSM3, GBP6, OGFR, FKBP1A,
ZBTB7C, ALG5, SNRPD1, ERCC6, SLC35D4, GDAP1, ZNF333, TTC14, GTF2A1L, CCL18, CNOT4, ARL2BP, GPR18, HDAC8, SAMHD1, ZNF365, EDNRB, MBOAT1, RNF19A, ZWINT, PTGDR, MMD, GABPB1, POTEE, C18orf54,
CCNK, ZNF829, PPDPFL, ZFX, EFR3A, TPRX1, ANKRD46, NWD1, TP53TG3, RASSF8, CHD8, TBC1D4, FAM89A, ERLIN2, GPD1L, SLC9C2, TP53TG3B, PSMC2, STRIP2, OSGIN2, SOX17, TM4SF1, PPBP, ASF1B, SEPTIN8,
YTHDC2, WIPI2, ABCC4, SRY, PXDNL, CDC7, PCDHB12, AASS, ING3, ARID4A, BBS10, PLCB1, NAV1, CDKN2A, RMND5A, GDF6, STON1-GTF2A1L, CNTN3, KL, WNT16, LOC200726, SHQ1, HRNR, BCCIP, SEPTIN10,
HPS1, PHF20L1, IGF2R, SEZ6L, FUBP3, SAMSN1, MACROH2A2, SERPINB8, MARK1, TRIM6, ZFYVE21, RNF128, DSE, RASGRP3, NSD3, TMBIM4, HSD17B4, ZNF624, WDR48, TMEM267, UBQLN1, C2orf15, PTAR1, GAB3, OLR1,
KCNC1, F2R, ACAD11, POTEF, USP34, NHS, FCAR, RAB28, TMSB15A, MED12L, HMBOX1, RIGI, DNAH5, GPR171, RHOA, SGCE, TXNDC17, CAB39L, NRXN3, RNF7, ACTR3, STX7, CCDC39, GTPBP4, WSB2,
ZNF616, MID1, RAP2B, MCM4, TMF1, PTGR3, ASPM, AKR1C2, AKAP13, NUAK1, SLC5A8, SPOCK3, GRHL3, TMEM98, CTH, HCN3, MEX3B, TOMM34, THOC6, PTH, ARPC5, OPN3, OOSP2, SLC35A5, TOR1AIP2,
XKR5, TPT1, OXSR1, ITGAV, ACTN2, TSPAN15, CFAP418, TMPPE, TLNRD1, RHBDD1, AADAC, PHF3, TMEM135, TAF7L, CD55, PKDREJ, SPO11, ZNF623, BRWD3, WDR44, PRKD3, PSMD7, DNAJB14, SPG11, ESAM,
ITPRID2, ZNF670, ARL10, AK1, PLOD2, TFDP3, MSANTD2, ADAM20, FLNB, TMEM87B, EYA1, EEF1AKMT2, ANK3, TP53INP1, INTS7, PBX1, HMGN4, TTLL7, ZNF799, HAUS2, RFPL3, RBM7, ZBED10P, ARHGAP11A, CMBL,
OLFM3, BCL7A, HEXIM1, TTN, SLC15A2, PAX9, ALS2, ZNF808, DHX57, ARK2N, RNF213, ENAM, ZCCHC2, SRSF2, AKAP5, GNPDA2, TIMM21, IDS, CDC42BPA, ZBTB20, LAMA1, KDM4C, ZNF442, ZNF443, ARMC9,
TRMT9B, NEDD4, DPP4, TUBGCP4, ITGA2, PDK1, CPN2, EXD1, POC1B, FAM204A, LSAMP, ANKRD50, MAPKAPK5, DENND1B, LIN7C, SLAIN1, JAKMIP2, RPGRIP1L, PWWP2A, FBXO38, MANEA, SCGB2A1, PSMA8, GRIK2, TRMT10A,
SLC25A24, RHOJ, ELMOD2, GYS2, EIF1AY, LMBRD2, GPR107, ARSG, VAMP4, ZNF816, TRPC3, CCNB1, CNTNAP3, PDLIM4, FOXA1, CD1E, LRRTM4, OBI1, CFAP70, NUSAP1, HDX, ZBTB14, ARHGEF38, RGS21, LAP3,
PHTF1, ZNF680, INTS14, CLEC6A, CD70, TMPRSS4, ADGRG2, PIP5K1B, ZNF528, PTPN14, RFPL4B, BCL2L11, GTF2H2, DYNLT1, RBM24, AHI1, ZDHHC20, C2CD4A, PROSER2, BCL2L2, TMED9, GAR1, ATAD2, TBC1D12, UBQLN2,
GPR19, EDIL3, NFS1, DMAC2L, CYBB, ZKSCAN7, TAF7, WDR76, RUFY2, DBX2, TBCB, TSN, GTF2H2C, RP1, MYOZ2, ZNF649, TMEM87A, XPOT, ACADM, COMMD3-BMI1, PRPF18, TPR, TXNDC16, VEGFC, SCN8A,
MYSM1, PRKAA2, KLHL24, CRP, NQO1, PLAG1, EPS8, ADAMTSL3, IRS1, RGL1, PSIP1, MFAP5, CDC40, DPYS, LUC7L3, MFF, KRT26, RTN4, CTHRC1, PLIN2, NPM1, NAB1, EGFR, MERTK, NFE2L3,
VMA22, CDK5RAP2, GTF2H2C_2, LYRM9, TMEM9B, WASL, BBS5, COL6A6, CDK1, MORF4L1, PLEKHA5, BMI1, RANBP1, RUNX2, CFAP43, ZFP3, SYT17, CFAP300, EDRF1, AHCYL2, PANK2, PARVA, UNC93A, FAM13C, ART3,
LPCAT2, RSRC1, SPATA13, DEFB132, PPA2, BCORL1, LOC554223, KLK4, CXADR, CAPZA2, BCO1, TASL, TRIM59, HNRNPF, ITM2A, AMOTL1, TPGS2, HHLA2, TFB2M, NSUN6, DUSP22, MRPL42, BMX, SKAP2, PLA2G4D,
C4orf51, DISC1, LRRFIP1, PPEF2, SNRNP48, RERGL, RAD1, CD84, CD8B, SAR1B, POT1, KRT40, MAP3K8, ST8SIA6, ZNF567, INTS6, PALS1, ITGB1BP1, SLC35B4, TUSC3, RLN1, USP51, STK3, NNT, C10orf55,
LARS1, LYVE1, RALGAPA1, FILIP1L, NXPH1, TYW2, CELF4, CELF2, SLC66A1LP, PATZ1, OSBPL1A, HLCS, KHDRBS3, CCDC144A, GBE1, TMEM229A, CLDN6, CLIP4, SH3D19, TRMT11, RDH8, ASB8, GPCPD1, NBPF15, PAN3,
SATB2, AVPR1A, UTY, CLBA1, NAPEPLD, SSRP1, CHP1, SYNPO2, CEMIP, IL13, MAPK6, CCL16, TMEFF1, TDP1, BRWD1, ZNF547, AMIGO2, CTNNA2, BOLL, PEDS1, GPR45, ARMCX3, AKTIP, TICAM2, IFT38,
UBR5, TMPRSS13, SASS6, LANCL2, C5orf47, CCDC89, ZNF286B, CPAP, RTP4, FAM110C, CFLAR, TRUB1, MSANTD3-TMEFF1, ACTR2, PHEX, ERLIN1, ARRDC4, EEF1E1, GPLD1, CA6, SNTB2, LZTFL1, DRAM1, GUF1, ZBTB42,
MBLAC2, RCBTB1, PPP1R9A, PPIL1, H1-0, PRPF39, ROBO1, LURAP1L, TMPRSS11B, CCDC117, LHCGR, RTCA, FEZ1, FOXD3, WDR31, MAX, TMA16, PPIL3, PPIL4, PLEKHA1, ZNF770, ARHGEF33, TMEM38B, TMED7-TICAM2, CHEK1,
GCFC2, ARHGAP12, IQGAP3, GSTT1, MFSD8, NBPF11, RPSA, DUSP4, FAM185A, PNLIPRP3, MAGT1, CFAP20DC, GTF2H3, CHIC1, ERO1A, FANCE, YWHAE, TBCCD1, MTUS2, MACF1, ZDHHC23, SSR1, MFSD11, GOLGA6D, GOLGA6C,
GOLGA6B, GOLGA6A, C5orf22, KLHL5, CYP8B1, GGPS1, CREM, PRRX1, SLC8A1, RFC3, TRMT10C, PLS3, EYA4, TOMM22, FBN2, MYLK, PSMF1, CAND2, LGALSL, DR1, TBC1D5, NMNAT3, TRIM43, RAB20, GADL1,
MIDN, STAU1, SLC16A1, DUSP12, ZNF667, CD200, HRH4, AKAP8, SLC35D1, PCDHA9, OAS2, LTBP1, STAM, TMCO1, ARFIP1, LGSN, SLC35A3, PROM1, RAB3C, PRELID3B, USP44, STX17, CFAP97, VGLL3, SKA2,
BHMT, LSM6, ARL13A, IGSF5, RICTOR, CHI3L2, SCML2, TRIM43B, HDAC9, ATP2C1, SLC13A1, RFX5, VCF2, CCDC51, BAG2, CIMAP3, PAFAH1B2, GEMIN8, AMACR, ERAP1, KLHL20, QTRT2, RRM2B, QRSL1, DDX21,
SLC44A1, TMEM14EP, COPG2, WWTR1, HECTD2, FLI1, TMEM245, THAP9, ANKRD22, LRRTM2, ADAMTS2, YES1, CD99, PIGK, AKAP6, AKAP7, E2F3, NARS1, VIT, AGK, HMCN1, HSP90AB1, TVP23A, SLC12A8, CCDC126,
TCF20, ID4, WIPF3, STARD7, ACE2, GRID1, RAG1, CFAP47

Gene list: hsa-miR-3646
Link: http://www.targetscan.org/cgi-bin/targetscan/vert_70/targetscan.cgi?mirg=hsa-miR-3646
